SH3TC2-DT
Homo sapiens, Enrichr library lncHUB lncRNA Co-Expression

Set type: genes whose expression correlates most with the named gene across public RNA-seq samples
Resource: https://amp.pharm.mssm.edu/lnchub/

Genes (100):
- C10orf90 (chromosome 10 open reading frame 90)
- UBXN2A (UBX domain protein 2A)
- HMCN1 (hemicentin 1)
- TYR (tyrosinase)
- TRPV2 (transient receptor potential cation channel subfamily V member 2)
- FAM78B (family with sequence similarity 78 member B)
- MIA (MIA SH3 domain containing)
- CNIH3 (cornichon family AMPA receptor auxiliary protein 3)
- FMN1 (formin 1)
- SH3TC2 (SH3 domain and tetratricopeptide repeats 2)
- SLC6A15 (solute carrier family 6 member 15)
- SFRP1 (secreted frizzled related protein 1)
- TEKTIP1 (tektin bundle interacting protein 1)
- KCNN4 (potassium calcium-activated channel subfamily N member 4)
- LOXL4 (lysyl oxidase like 4)
- SCFD2 (sec1 family domain containing 2)
- PPT2 (palmitoyl-protein thioesterase 2)
- BMP8B (bone morphogenetic protein 8b)
- SDCBP (syndecan binding protein)
- STX7 (syntaxin 7)
- GNG7 (G protein subunit gamma 7)
- LYST (lysosomal trafficking regulator)
- MFSD12 (major facilitator superfamily domain containing 12)
- EFCAB9 (EF-hand calcium binding domain 9)
- SNCA (synuclein alpha)
- SLC24A5 (solute carrier family 24 member 5)
- P2RX7 (purinergic receptor P2X 7)
- ITIH6 (inter-alpha-trypsin inhibitor heavy chain family member 6)
- GPR180 (G protein-coupled receptor 180)
- POLR3G (RNA polymerase III subunit G)
- DSTYK (dual serine/threonine and tyrosine protein kinase)
- SLC20A1 (solute carrier family 20 member 1)
- S100B (S100 calcium binding protein B)
- LHFPL2 (LHFPL tetraspan subfamily member 2)
- SHC4 (SHC adaptor protein 4)
- ALX1 (ALX homeobox 1)
- COL22A1 (collagen type XXII alpha 1 chain)
- SRPX (sushi repeat containing protein X-linked)
- ZC3H13 (zinc finger CCCH-type containing 13)
- NIN (ninein)
- HPS5 (HPS5 biogenesis of lysosomal organelles complex 2 subunit 2)
- NFATC2 (nuclear factor of activated T cells 2)
- PAX3 (paired box 3)
- PYROXD2 (pyridine nucleotide-disulphide oxidoreductase domain 2)
- SLC35B4 (solute carrier family 35 member B4)
- COL19A1 (collagen type XIX alpha 1 chain)
- ANKRD28 (ankyrin repeat domain 28)
- MELTF (melanotransferrin)
- PPM1F (protein phosphatase, Mg2+/Mn2+ dependent 1F)
- MIA-RAB4B (MIA-RAB4B readthrough (NMD candidate))
- SERPINE2 (serpin family E member 2)
- SOX10 (SRY-box transcription factor 10)
- ETV5 (ETS variant transcription factor 5)
- TGFBRAP1 (transforming growth factor beta receptor associated protein 1)
- LOXL3 (lysyl oxidase like 3)
- ANKS1A (ankyrin repeat and sterile alpha motif domain containing 1A)
- BIN3 (bridging integrator 3)
- TRIM51G (tripartite motif-containing 51G)
- ABL2 (ABL proto-oncogene 2, non-receptor tyrosine kinase)
- EXTL1 (exostosin like glycosyltransferase 1)
- TMEM229B (transmembrane protein 229B)
- HPS4 (HPS4 biogenesis of lysosomal organelles complex 3 subunit 2)
- MIMS1 (mitochondrial inner membrane structural 1)
- MOK (MOK protein kinase)
- B4GALT6 (beta-1,4-galactosyltransferase 6)
- CDH19 (cadherin 19)
- BTN2A2 (butyrophilin subfamily 2 member A2)
- FARP2 (FERM, ARH/RhoGEF and pleckstrin domain protein 2)
- SRGAP2 (SLIT-ROBO Rho GTPase activating protein 2)
- SPRY4 (sprouty RTK signaling antagonist 4)
- NRROS (negative regulator of reactive oxygen species)
- ROPN1 (rhophilin associated tail protein 1)
- FOXD3 (forkhead box D3)
- TTL (tubulin tyrosine ligase)
- MITF (melanocyte inducing transcription factor)
- FOXN2 (forkhead box N2)
- MAGEC2 (MAGE family member C2)
- ZNF106 (zinc finger protein 106)
- CHST11 (carbohydrate sulfotransferase 11)
- ACOT7 (acyl-CoA thioesterase 7)
- SPRY2 (sprouty RTK signaling antagonist 2)
- TAMM41 (TAM41 mitochondrial translocator assembly and maintenance homolog)
- TRIM51 (tripartite motif-containing 51)
- BFSP1 (beaded filament structural protein 1)
- ST3GAL6 (ST3 beta-galactoside alpha-2,3-sialyltransferase 6)
- PHACTR1 (phosphatase and actin regulator 1)
- MOSMO (modulator of smoothened)
- LZTS1 (leucine zipper tumor suppressor 1)
- MYO5A (myosin VA)
- PLOD3 (procollagen-lysine,2-oxoglutarate 5-dioxygenase 3)
- INPP5F (inositol polyphosphate-5-phosphatase F)
- POLR1B (RNA polymerase I subunit B)
- STK10 (serine/threonine kinase 10)
- ST3GAL4 (ST3 beta-galactoside alpha-2,3-sialyltransferase 4)
- AP1S2 (adaptor related protein complex 1 subunit sigma 2)
- GNPTAB (N-acetylglucosamine-1-phosphate transferase subunits alpha and beta)
- PLXNA1 (plexin A1)
- IGSF11 (immunoglobulin superfamily member 11)
- DOCK7 (dedicator of cytokinesis 7)
- MGAT5 (alpha-1,6-mannosylglycoprotein 6-beta-N-acetylglucosaminyltransferase)
